Organism: Homo sapiens
Source: Harmonizome dataset CTD Gene-Chemical Interactions
Set type: chemical
Association: gene-chemical associations by manual literature curation
Measurement: association by literature curation

Genes (319):
ABAT, ABCB1, ABCC1, ACAA2, ACAD8, ACADL, ACADM, ACADSB, ACADVL, ACHE, ACP5, ACSL1, ACSL5, AGT, AHR, AIFM1, AKT1, ALAD, ALB, ALDH2, ALDH6A1, ALPI, ANXA1, APEX1, APP,
AR, ARHGDIA, ATP1A1, ATP2C1, B2M, BACE1, BACH1, BACH2, BAX, BCL2, BCL2L1, BDNF, BID, BIRC2, BIRC3, BNIP3, BRCA1, CACNA1E, CACYBP, CAMK2A, CAMK2D, CAMK2G, CAP1, CAPN2, CAPNS1,
CAPZA2, CASP12, CASP3, CASP7, CASP8, CASP9, CAT, CAV1, CAV2, CCN2, CCNA2, CCNB1, CCND1, CCNE1, CD14, CD44, CDC42, CDH1, CDK1, CDKN1A, CDKN1B, CEBPA, CFL1, CFTR, CHPT1,
CHUK, CLU, CNTF, CPA1, CPT2, CRAT, CREB1, CROT, CRYAB, CSF2, CSRP1, CTNNB1, CXCL12, CXCL2, CXCL8, CXCR4, CYBB, CYCS, CYP1A1, CYP2C9, DDIT3, DES, DNAJB1, DNMT1, DPEP1,
DRD1, DRD2, DRD3, DRD4, DSTN, DUSP1, ECHS1, EDN1, EDN2, EDN3, EGFR, EIF2AK1, EIF2AK3, EIF4EBP1, ENDOG, ENO2, EP300, ESR1, ESR2, FAS, FASN, FBXO6, FGF23, FKBP1A, FLNA,
FLNB, FLT1, FN1, FOS, FSHB, FTL, G6PD, GADD45A, GALNT3, GFER, GGT1, GHR, GJA1, GPT, GPX2, GPX3, GPX5, GRB2, GSK3B, GSN, GSR, HADH, HADHB, HAVCR1, HIBCH,
HIF1A, HINT1, HMGCL, HMGCR, HMGCS2, HMOX1, HNRNPA1, HSD11B2, HSF1, HSP90B1, HSPA1A, HSPA1B, HSPA4, HSPA5, HSPA8, HSPB1, HTT, IFNG, IGF1, IGF1R, IGF2, IHH, IL10, IL1A, IL1B,
IL4, IL6, INS, IRS1, IRS2, ITGAM, ITPR1, IVD, JUN, KDR, KL, KRAS, KRT5, KRT6A, KRT8, LCAT, LHB, LPL, LRP2, LRPAP1, MAFK, MAP1LC3B, MAP2K1, MAP2K2, MAPK1,
MAPK14, MAPK3, MAPK8, MAPK9, MCCC1, MCCC2, MET, MIF, MMP9, MMUT, MT-CO1, MT-CO2, MT-CO3, MT1A, MT1E, MT2A, MT3, MT4, MTF1, MTOR, MYC, MYH9, MYO1C, NFE2L2, NFKBIA,
NGF, NOS2, NOS3, NQO1, NR3C1, OGG1, OPRD1, OPRK1, OPRM1, P2RX4, PARP1, PCCB, PDGFRA, PDIA2, PDPK1, PGR, PLA2G4A, PON1, POU1F1, PPARA, PPARG, PPARGC1A, PPIA, PRDX1, PRDX6,
PRL, PROP1, PSEN1, PTEN, PTGS2, PTHLH, RAC1, RAC3, RACK1, RAF1, RASAL1, RELA, RHOC, RPL13A, RPL14, RPL32, RPL4, RPN1, RPS6KB1, RRBP1, S100A11, S100P, SCGB1A1, SCT, SHC1,
SIRT1, SLC11A2, SLC22A4, SLC25A20, SLC2A2, SLC30A1, SLC39A10, SLC39A14, SLC39A8, SLC40A1, SLC5A1, SLC6A4, SOD1, SOD2, SP1, SREBF1, SREBF2, STAT1, STAT3, STK11, STMN1, TAT, TCF4, TCP1, TGFB1,
TNF, TNFRSF11B, TNFSF11, TNS3, TP53, TP63, TPI1, TRPC6, TRPM7, TXN, TYMS, UGCG, VARS1, VCAM1, VDAC1, VEGFA, VIM, XBP1, XPA

Gene list: Cadmium
A zinc group element atom that has formula Cd. (Chemical Entities of Biological Interest Ontology, CHEBI_22977)
Link: http://ctdbase.org/detail.go?type=chem&acc=D002104
